Organism: Homo sapiens
Source: Harmonizome dataset Pathway Commons Protein-Protein Interactions
Set type: interacting protein
Association: protein-protein associations from low-throughput or high-throughput protein-protein interaction data
Measurement: association by data aggregation

Genes (3):
UBC, NRF1, APP

Gene set: TPMT
thiopurine S-methyltransferase. This gene encodes the enzyme that metabolizes thiopurine drugs via S-adenosyl-L-methionine as the S-methyl donor and S-adenosyl-L-homocysteine as a byproduct. Thiopurine drugs such as 6-mercaptopurine are used as chemotherapeutic agents. Genetic polymorphisms that affect this enzymatic activity are correlated with variations in sensitivity and toxicity to such drugs within individuals, causing thiopurine S-methyltransferase deficiency. Related pseudogenes have been identified on chromosomes 3, 18 and X. [provided by RefSeq, Aug 2014] (NCBI Entrez Gene Database, 7172)
Link: http://www.ncbi.nlm.nih.gov/gene/7172
